protein desumoylation
Caenorhabditis elegans, Gene Ontology annotations

The process in which a SUMO protein (small ubiquitin-related modifier) is cleaved from its target protein.

Identifier: GO:0016926
Synonyms: desumoylation; protein desumolation
Parent terms: is a peptidyl-lysine modification; is a protein modification by small protein removal
Aspect: biological process
Evidence codes: IBA biological aspect of ancestor; IEA electronic annotation; IMP mutant phenotype; ISS sequence or structural similarity

Genes annotated directly (4):
- ulp-1 (Sentrin-specific protease): involved in, IMP PMID:25475837; IBA
- ulp-2 (Ubiquitin-like protease 2;Ubiquitin-like protease family profile domain-containing protein): involved in, IMP PMID:25475837; IMP PMID:26412237; IBA; IEA; 1 more
- ulp-4 (Ubiquitin-like protease 4): involved in, IMP PMID:25475837; IMP (happens during anaphase; occurs in condensed chromosome) PMID:25475837; IMP (has input dve-1; has input atfs-1) PMID:30642431; IEA
- ulp-5 (Ubiquitin-like protease family profile domain-containing protein): involved in, IBA
